# Skin-endothelial Cell

Organism: Homo sapiens
Source: Enrichr library Tabula Sapiens
Set type: marker genes of a cell type
Resource: https://tabula-sapiens-portal.ds.czbiohub.org/

Genes (100):
ACTG1, B2M, CAV1, CCL2, CD74, CXCL8, EEF1A1, EIF1, FAU, FTH1, FTL, GAPDH, HLA-A, HLA-B, HLA-E, HSP90AB1, IER3, MMP1, MT-ATP6, MT-CO1, MT-CO2, MT-CO3, MT-CYB, MT-ND1, MT-ND2,
MT-ND3, MT-ND4, MT2A, MYL6, NFKBIA, PTMA, RACK1, RPL10A, RPL11, RPL12, RPL13A, RPL14, RPL15, RPL18, RPL18A, RPL19, RPL21, RPL23A, RPL26, RPL28, RPL29, RPL3, RPL30, RPL32, RPL34,
RPL35, RPL35A, RPL36, RPL37, RPL37A, RPL39, RPL41, RPL5, RPL6, RPL7A, RPL8, RPL9, RPLP0, RPLP1, RPLP2, RPS10, RPS13, RPS14, RPS15, RPS15A, RPS16, RPS18, RPS19, RPS2, RPS21,
RPS23, RPS24, RPS25, RPS27, RPS27A, RPS28, RPS29, RPS3, RPS3A, RPS4X, RPS5, RPS6, RPS7, RPS8, RPS9, S100A6, SELE, SERPINE1, SOD2, SPARCL1, TM4SF1, TMSB10, TMSB4X, TPT1, VIM
